Gene list: regulation of catecholamine metabolic process (GO:0042069)
Species: Drosophila melanogaster
Database: FlyEnrichr library GO Biological Process GeneRIF Predicted zscore
Set type: genes predicted for the term from their co-expression with genes already linked to it

Genes (140):
14-3-3zeta 2mit 5-HT1A 5-HT2B Ace Actbeta Alk alphaSnap Aplip1 Appl aust bchs beat-Ia brp Ca-alpha1D Cadps Calx CaMKII CASK cmpy Cow cpo cpx csw ctp
Dab Dap160 Ddc Dh44-R1 dlg1 dnc Dop1R1 Drep4 Dscam2 eIF4EHP Eip93F elav EndoA ey Fife FMRFaR fred Fur1 futsch fwe Galphao Gfrl Ggamma1 GluClalpha hiw
hppy Hr3 Hr38 Hs3st-A ICA69 jeb Khc-73 lap Lar Lgr1 Lrp4 Mef2 mei-P26 Met mGluR miple1 Mkp3 Mob2 na NaCP60E Nep3 Neto Nlg2 Nlg3 Nmdar1
NPFR Nrx-1 nSyb nwk Oamb Octalpha2R pan Pde6 Pdp1 pHCl-1 Pka-C1 Plc21C pre-mod(mdg4)-AD ps pum Pur-alpha Pvf3 qvr Rab3 RabX4 Rbfox1 Rbp rdgB Rdl rg
Rh7 RhoGAP100F rk rut Schip1 sdt Sema1a sgg Sh shakB Shal shep shi side sky slo Snap25 sNPF sr Suv3 syd Syn Synj Syt1 Syt4
Syx1A Tace tau Ten-a ths TkR86C Tob tow toy tutl unc-104 unc-13 unc79 unc80 Vav
